GO term: central element
Species: Caenorhabditis elegans
Database: Gene Ontology annotations
Description: A structural unit of the synaptonemal complex found between the lateral elements.
Identifier: GO:0000801
Parent terms: is a cellular anatomical structure; part of synaptonemal complex
Aspect: cellular component
Evidence codes: IDA direct assay

Genes annotated directly (3):
- syp-2 (Biogenesis of lysosome-related organelles complex 1 subunit 1): located in, IDA PMID:21840865
- syp-3 (Synaptonemal complex protein 3): located in, IDA PMID:17565948
- syp-4 (Synaptonemal complex protein 4): located in, IDA PMID:21840865
